GO term: mechanosensitive monoatomic cation channel activity
Species: Gallus gallus
Database: Gene Ontology annotations
Description: Enables the transmembrane transfer of a monoatomic cation by a channel that opens in response to a mechanical stress.
Identifier: GO:0140135
Synonyms: mechanically-gated cation channel activity
Parent terms: is a monoatomic cation channel activity; is a mechanosensitive monoatomic ion channel activity
Child terms with annotated genes: stretch-activated, monoatomic cation-selective, calcium channel activity (1); mechanosensitive potassium channel activity (2)
Aspect: molecular function
Evidence codes: IBA biological aspect of ancestor; IEA electronic annotation

Genes annotated directly (3):
- PIEZO1 (piezo type mechanosensitive ion channel component 1): enables, IEA
- TMEM63B (transmembrane protein 63B): enables, IEA
- PIEZO2 (piezo type mechanosensitive ion channel component 2): enables, IBA

Further genes annotated to more specific terms (3):
KCNK10 KCNK2 TRPV4
